positive regulation of protein localization to chromosome, telomeric region
Gallus gallus, Gene Ontology annotations

Any process that activates or increases the frequency, rate or extent of protein localization to chromosome, telomeric region.

Identifier: GO:1904816
Synonyms: positive regulation of protein localisation to chromosome, telomeric region; positive regulation of protein localization to telomere; up regulation of protein localisation to chromosome, telomeric region; up regulation of protein localization to chromosome, telomeric region; up regulation of protein localization to telomere; up-regulation of protein localisation to chromosome, telomeric region
Parent terms: is a positive regulation of protein localization; is a regulation of protein localization to chromosome, telomeric region
Regulates: positively regulates protein localization to chromosome, telomeric region
Aspect: biological process
Evidence codes: IEA electronic annotation

Genes annotated directly (2):
- GN3L (G protein nucleolar 3 like): involved in, IEA
- GNL3 (G protein nucleolar 3): involved in, IEA
